Organism: Drosophila melanogaster
Source: FlyEnrichr library GO Biological Process GeneRIF Predicted zscore
Set type: genes predicted for the term from their co-expression with genes already linked to it

Genes (13):
- ena (enabled)
- BubR1 (Bub1-related kinase)
- koi (klaroid)
- Akap200 (A kinase anchor protein 200)
- Dd (Dullard)
- CycY (Cyclin Y)
- kuz (kuzbanian)
- Git (G protein-coupled receptor kinase interacting ArfGAP)
- Pak3 (Pak3)
- Pabp2 (Pabp2)
- Iswi (Imitation SWI)
- Ced-12 (Ced-12)
- Src42A (Src oncogene at 42A)

Gene list: mesoderm formation (GO:0001707)
